negative regulation of somatic stem cell population maintenance
Homo sapiens, Gene Ontology annotations

Any process that stops, prevents or reduces the frequency, rate or extent of somatic stem cell population maintenance.

Identifier: GO:1904673
Synonyms: down regulation of somatic stem cell population maintenance; down-regulation of somatic stem cell population maintenance; downregulation of somatic stem cell population maintenance
Parent terms: is a negative regulation of stem cell population maintenance; is a regulation of somatic stem cell population maintenance
Regulates: negatively regulates somatic stem cell population maintenance
Aspect: biological process
Evidence codes: IDA direct assay

Genes annotated directly (1):
- MIR145 (microRNA 145): involved in, IDA (occurs in embryonic stem cell) PMID:19409607
